# Brain - Cerebellar Hemisphere Male 60-69

Organism: Homo sapiens
Source: Enrichr library GTEx Tissues V8 2023
Set type: genes expressed above or below average in a tissue or tissue sample
Resource: https://gtexportal.org/home/

Up-regulated or higher (100):
- TUBA8 (tubulin alpha 8)
- TFAP2E (transcription factor AP-2 epsilon)
- TMEM145 (transmembrane protein 145)
- IGLON5 (IgLON family member 5)
- FSTL5 (follistatin like 5)
- PAX6 (paired box 6)
- MTCL2 (microtubule crosslinking factor 2)
- TLX3 (T cell leukemia homeobox 3)
- RBFOX3 (RNA binding fox-1 homolog 3)
- PAK5 (p21 (RAC1) activated kinase 5)
- NEUROD1 (neuronal differentiation 1)
- ZIC5 (Zic family zinc finger 5)
- ZBTB18 (zinc finger and BTB domain containing 18)
- ZIC3 (Zic family zinc finger 3)
- PTH2 (parathyroid hormone 2)
- VSX1 (visual system homeobox 1)
- CHN2 (chimerin 2)
- CADPS2 (calcium dependent secretion activator 2)
- MMP24 (matrix metallopeptidase 24)
- GABRA6 (gamma-aminobutyric acid type A receptor subunit alpha6)
- CAMKK2 (calcium/calmodulin dependent protein kinase kinase 2)
- CAMK4 (calcium/calmodulin dependent protein kinase IV)
- CBLN1 (cerebellin 1 precursor)
- NREP (neuronal regeneration related protein)
- SLC8A2 (solute carrier family 8 member A2)
- TIAM1 (TIAM Rac1 associated GEF 1)
- SRRM4 (serine/arginine repetitive matrix 4)
- CDH22 (cadherin 22)
- GRIK2 (glutamate ionotropic receptor kainate type subunit 2)
- GPR137C (G protein-coupled receptor 137C)
- SRRM3 (serine/arginine repetitive matrix 3)
- GRIA4 (glutamate ionotropic receptor AMPA type subunit 4)
- GPR83 (G protein-coupled receptor 83)
- NPTX1 (neuronal pentraxin 1)
- LHX1 (LIM homeobox 1)
- PKIB (cAMP-dependent protein kinase inhibitor beta)
- KCNJ3 (potassium inwardly rectifying channel subfamily J member 3)
- PCDHGC4 (protocadherin gamma subfamily C, 4)
- RAB26 (RAB26, member RAS oncogene family)
- CA10 (carbonic anhydrase 10 (inactive))
- PPFIA4 (PPFI scaffold protein A4)
- MKRN2OS (MKRN2 opposite strand)
- EN2 (engrailed homeobox 2)
- MEGF11 (multiple EGF like domains 11)
- KCNC1 (potassium voltage-gated channel subfamily C member 1)
- KCND2 (potassium voltage-gated channel subfamily D member 2)
- CACNA1A (calcium voltage-gated channel subunit alpha1 A)
- XKR7 (XK related 7)
- CRTAM (cytotoxic and regulatory T cell molecule)
- FAM131C (family with sequence similarity 131 member C)
- SLC35F4 (solute carrier family 35 member F4)
- RAB37 (RAB37, member RAS oncogene family)
- PLK5 (polo like kinase 5 (inactive))
- MYT1 (myelin transcription factor 1)
- CNPY1 (canopy FGF signaling regulator 1)
- ZNF521 (zinc finger protein 521)
- NKX6-3 (NK6 homeobox 3)
- AMER3 (APC membrane recruitment protein 3)
- GRM1 (glutamate metabotropic receptor 1)
- ZIC1 (Zic family zinc finger 1)
- ZIC2 (Zic family zinc finger 2)
- ALS2 (alsin Rho guanine nucleotide exchange factor ALS2)
- VWC2 (von Willebrand factor C domain containing 2)
- MAB21L1 (mab-21 like 1)
- SHF (Src homology 2 domain containing F)
- PCDHA8 (protocadherin alpha 8)
- TMEM178A (transmembrane protein 178A)
- POLB (DNA polymerase beta)
- RIMS1 (regulating synaptic membrane exocytosis 1)
- CBLN3 (cerebellin 3 precursor)
- GABRD (gamma-aminobutyric acid type A receptor subunit delta)
- CKMT1B (creatine kinase, mitochondrial 1B)
- GRIN2C (glutamate ionotropic receptor NMDA type subunit 2C)
- SHISA8 (shisa family member 8)
- MDGA1 (MAM domain containing glycosylphosphatidylinositol anchor 1)
- GPR158 (G protein-coupled receptor 158)
- UNCX (UNC homeobox)
- CCDC177 (coiled-coil domain containing 177)
- TMEM266 (transmembrane protein 266)
- BARHL1 (BarH like homeobox 1)
- RIT2 (Ras like without CAAX 2)
- FGF3 (fibroblast growth factor 3)
- BARHL2 (BarH like homeobox 2)
- KCNA1 (potassium voltage-gated channel subfamily A member 1)
- RELN (reelin)
- PRR35 (proline rich 35)
- NRXN3 (neurexin 3)
- AKAIN1 (A-kinase anchor inhibitor 1)
- MTCL1 (microtubule crosslinking factor 1)
- ADAM22 (ADAM metallopeptidase domain 22)
- GRM4 (glutamate metabotropic receptor 4)
- DISP2 (dispatched RND transporter family member 2)
- NEUROD2 (neuronal differentiation 2)
- KCNK9 (potassium two pore domain channel subfamily K member 9)
- VAX2 (ventral anterior homeobox 2)
- ZIC4 (Zic family zinc finger 4)
- ETV1 (ETS variant transcription factor 1)
- DIRAS2 (DIRAS family GTPase 2)
- SYT2 (synaptotagmin 2)
- SYT4 (synaptotagmin 4)
